MP_ABNORMAL_OTIC_CAPSULE_MORPHOLOGY
Mus musculus, MSigDB 2026.2.Mm, Mammalian Phenotype Ontology

any structural anomaly of the cartilage or bony capsule surrounding the inner ear mechanism

Exact source: MP:0000039

Members (21):
Six1, Mafb, Fign, Tnfrsf11b, Prrx1, Chd7, Fgfr2, Hoxa1, Igf1, Phex, Chrd, Fgf10, Dlx5, Gli3, Gbx2, Tbx1, Memo1, Hoxa2, Dusp6, Gas1, Osbpl2
